Organism: Danio rerio
Source: Gene Ontology annotations
Aspect: biological process
Evidence codes: IMP mutant phenotype

Genes annotated directly (1):
- per1b (period circadian clock 1b): acts upstream of or within, IMP PMID:29157002

GO term: positive regulation of dopaminergic neuron differentiation
Any process that activates or increases the frequency, rate or extent of dopaminergic neuron differentiation.
Identifier: GO:1904340
Synonyms: up regulation of dopaminergic neuron differentiation; up-regulation of dopaminergic neuron differentiation; upregulation of dopaminergic neuron differentiation
Parent terms: is a positive regulation of neuron differentiation; is a regulation of dopaminergic neuron differentiation
Regulates: positively regulates dopaminergic neuron differentiation
